# lateral cell cortex (GO:0097575)

Organism: Homo sapiens
Source: miEAA, GO Annotations indirect mature

microRNAs (49):
hsa-miR-103b hsa-miR-1208 hsa-miR-122-5p hsa-miR-1252-5p hsa-miR-143-5p hsa-miR-17-3p hsa-miR-1911-3p hsa-miR-192-5p hsa-miR-1972 hsa-miR-211-3p hsa-miR-215-3p hsa-miR-215-5p hsa-miR-3065-3p hsa-miR-3135b hsa-miR-32-3p hsa-miR-323a-3p hsa-miR-335-5p hsa-miR-3652 hsa-miR-3660 hsa-miR-373-3p hsa-miR-378a-5p hsa-miR-383-3p hsa-miR-4430 hsa-miR-4466 hsa-miR-4474-5p
hsa-miR-4526 hsa-miR-4704-3p hsa-miR-4767 hsa-miR-500b-3p hsa-miR-504-3p hsa-miR-564 hsa-miR-5687 hsa-miR-569 hsa-miR-5693 hsa-miR-5698 hsa-miR-6499-3p hsa-miR-6721-5p hsa-miR-675-5p hsa-miR-6753-5p hsa-miR-6760-3p hsa-miR-6773-3p hsa-miR-6816-3p hsa-miR-6854-5p hsa-miR-6879-3p hsa-miR-7112-3p hsa-miR-7112-5p hsa-miR-7113-5p hsa-miR-7705 hsa-miR-891a-3p
